Set: Proteins Involved in Primary Ovarian Insufficiency
Species: Homo sapiens
Database: Enrichr library Elsevier Pathway Collection
Set type: genes taking part in a curated pathway
Resource: http://www.transgene.ru/disease-pathways/

Genes (67):
- ACSL6 (acyl-CoA synthetase long chain family member 6)
- ADAMTS19 (ADAM metallopeptidase with thrombospondin type 1 motif 19)
- ADIPOQ (adiponectin, C1Q and collagen domain containing)
- AIRE (autoimmune regulator)
- AKT1 (AKT serine/threonine kinase 1)
- AMH (anti-Mullerian hormone)
- AMHR2 (anti-Mullerian hormone receptor type 2)
- AR (androgen receptor)
- BMP15 (bone morphogenetic protein 15)
- BRSK1 (BR serine/threonine kinase 1)
- CAPZB (capping actin protein of muscle Z-line subunit beta)
- CITED2 (Cbp/p300 interacting transactivator with ED-rich tail 2)
- COL4A6 (collagen type IV alpha 6 chain)
- COMT (catechol-O-methyltransferase)
- CPEB1 (cytoplasmic polyadenylation element binding protein 1)
- CYP19A1 (cytochrome P450 family 19 subfamily A member 1)
- DACH2 (dachshund family transcription factor 2)
- DCAF1 (DDB1 and CUL4 associated factor 1)
- DIAPH2 (diaphanous related formin 2)
- DMRT1 (doublesex and mab-3 related transcription factor 1)
- ESR1 (estrogen receptor 1)
- FANCA (FA complementation group A)
- FBXO32 (F-box protein 32)
- FMR1 (fragile X messenger ribonucleoprotein 1)
- FOXE1 (forkhead box E1)
- FOXL2 (forkhead box L2)
- FOXO1 (forkhead box O1)
- FOXO3 (forkhead box O3)
- FOXO4 (forkhead box O4)
- FSHR (follicle stimulating hormone receptor)
- FST (follistatin)
- GALT (galactose-1-phosphate uridylyltransferase)
- GDF9 (growth differentiation factor 9)
- GNRH1 (gonadotropin releasing hormone 1)
- HK3 (hexokinase 3)
- HSD17B4 (hydroxysteroid 17-beta dehydrogenase 4)
- IGF2R (insulin like growth factor 2 receptor)
- INHA (inhibin subunit alpha)
- INSIG2 (insulin induced gene 2)
- KISS1R (KISS1 receptor)
- KIT (KIT proto-oncogene, receptor tyrosine kinase)
- KITLG (KIT ligand)
- LARS2 (leucyl-tRNA synthetase 2, mitochondrial)
- LHB (luteinizing hormone subunit beta)
- LHCGR (luteinizing hormone/choriogonadotropin receptor)
- LIN28A (lin-28 RNA binding posttranscriptional regulator A)
- MIR181A1 (microRNA 181a-1)
- MTOR (mechanistic target of rapamycin kinase)
- NANOS3 (nanos C2HC-type zinc finger 3)
- NOBOX (NOBOX oogenesis homeobox)
- NR5A1 (nuclear receptor subfamily 5 group A member 1)
- NTRK2 (neurotrophic receptor tyrosine kinase 2)
- PAICS (phosphoribosylaminoimidazole carboxylase and phosphoribosylaminoimidazolesuccinocarboxamide synthase)
- PCSK6 (proprotein convertase subtilisin/kexin type 6)
- PDIA3 (protein disulfide isomerase family A member 3)
- PGRMC1 (progesterone receptor membrane component 1)
- POF1B (POF1B actin binding protein)
- POLG (DNA polymerase gamma, catalytic subunit)
- POU5F1 (POU class 5 homeobox 1)
- PTEN (phosphatase and tensin homolog)
- SGSM3 (small G protein signaling modulator 3)
- SYCE1 (synaptonemal complex central element protein 1)
- TGFBR3 (transforming growth factor beta receptor 3)
- TSC1 (TSC complex subunit 1)
- WNT4 (Wnt family member 4)
- XIAP (X-linked inhibitor of apoptosis)
- ZP3 (zona pellucida glycoprotein 3)
